Organism: Mus musculus
Source: Gene Ontology annotations
Aspect: biological process
Evidence codes: IBA biological aspect of ancestor; IDA direct assay; IEA electronic annotation; IMP mutant phenotype; ISO sequence orthology

Genes annotated directly (13):
- Pfn1 (profilin 1): involved in, IDA (occurs in glutamatergic synapse; occurs in hippocampal formation) PMID:26951674; IMP (occurs in glutamatergic synapse; occurs in hippocampal formation) PMID:26951674
- Cfl1 (cofilin 1, non-muscle): involved in, ISO; IEA
- Wasf1 (WASP family, member 1): involved in, IDA (occurs in hippocampal formation) PMID:16862120; IDA (occurs in striatum) PMID:16862120; IMP (occurs in hippocampal formation) PMID:16862120; IMP (occurs in striatum) PMID:16862120
- Abi3 (ABI family member 3): involved in, ISO; IEA
- Ctnna2 (catenin alpha 2): involved in, IDA (occurs in hippocampal formation) PMID:15034585; IMP (occurs in hippocampal formation) PMID:15034585
- Itpka (inositol 1,4,5-trisphosphate 3-kinase A): involved in, ISO; IEA
- Sptb (spectrin beta, erythrocytic): involved in, ISO
- Wasf3 (WASP family, member 3): involved in, IDA (occurs in glutamatergic synapse; occurs in hippocampal formation) PMID:16190876; IMP (occurs in glutamatergic synapse; occurs in hippocampal formation) PMID:16190876
- Cabp1 (calcium binding protein 1): involved in, IDA (occurs in glutamatergic synapse; occurs in hippocampal formation) PMID:29478916; IMP (occurs in glutamatergic synapse; occurs in hippocampal formation) PMID:29478916
- Pfn2 (profilin 2): involved in, IDA (occurs in glutamatergic synapse; occurs in hippocampal formation) PMID:26951674; IMP (occurs in glutamatergic synapse; occurs in hippocampal formation) PMID:26951674
- Cttn (cortactin): involved in, IBA; ISO; IEA
- Dixdc1 (DIX domain containing 1): involved in, IDA (occurs in glutamatergic synapse; occurs in cerebral cortex) PMID:27829159; IDA (occurs in glutamatergic synapse; occurs in hippocampal formation) PMID:27829159; IMP (occurs in glutamatergic synapse; occurs in cerebral cortex) PMID:27829159; IMP (occurs in glutamatergic synapse; occurs in hippocampal formation) PMID:27829159
- Cap1: involved in, IDA (occurs in glutamatergic synapse; occurs in hippocampal formation) PMID:36264429; IMP (occurs in glutamatergic synapse; occurs in hippocampal formation) PMID:36264429

GO term: modification of postsynaptic actin cytoskeleton
Any process that modifies the structure of a postsynaptic actin cytoskeleton.
Identifier: GO:0098885
Synonyms: postsynaptic actin cytoskeleton remodelling
Parent terms: is a modification of postsynaptic structure
